HP_SHORT_4TH_METACARPAL
Homo sapiens, MSigDB 2026.2.Hs, Human Phenotype Ontology

Short 4th metacarpal. Short fourth metacarpal bone. [https://orcid.org/0000-0002-0736-9199]

Exact source: HP:0010044

Members (20):
GNAS PIGS DCHS1 SHOX MEGF8 RAB23 PORCN FAT4 LEF1 HOXD13 LBR GLI3 FLNA FERMT1 PTCH1 SRY SMC3 FBXL3 PRKG2 SVBP
